# cytosol (part 4 of 5)

Organism: Arabidopsis thaliana
Source: Gene Ontology annotations
Aspect: cellular component
Evidence codes: HDA high-throughput direct assay; IBA biological aspect of ancestor; IDA direct assay; IEA electronic annotation; IMP mutant phenotype; IPI physical interaction; ISM sequence model; ISS sequence or structural similarity; NAS non-traceable author statement; RCA reviewed computational analysis; TAS traceable author statement

The part of the cytoplasm that does not contain organelles but which does contain other particulate matter, such as protein complexes.

Genes annotated directly, continued:
- NADK3: located in, IDA PMID:15347288
- NADP-ME1: located in, NAS PMID:16113210
- NADP-ME2 (NADP-malic enzyme 2): located in, IDA PMID:19725876; HDA PMID:25293756
- NADP-ME3: located in, IDA PMID:19725876
- NAGK (N-acetyl-l-glutamate kinase): located in, HDA PMID:28887381
- NAP1;1: located in, HDA PMID:28887381
- NAP1;2: located in, HDA PMID:25293756
- NAP57: located in, HDA PMID:28887381
- NAP7: located in, HDA PMID:28887381
- NAR1: is active in, IBA | located in, IDA PMID:23639116
- NBP35: is active in, IBA | located in, IDA PMID:18957412; IDA PMID:19084504
- NCED4: located in, HDA PMID:28887381
- NCLPP7 (nuclear-encoded CLP protease P7): located in, HDA PMID:25293756
- NdhS: located in, HDA PMID:28887381
- NDPK1 (nucleoside diphosphate kinase): located in, HDA PMID:25293756; HDA PMID:28887381
- NDPK3: located in, HDA PMID:28887381
- NEET: located in, HDA PMID:25293756
- NF-YB3: located in, HDA PMID:28887381; IEA
- NF-YC1: located in, HDA PMID:28887381
- NF-YC4: located in, IPI with QQS PMID:26554020
- NFU4: located in, HDA PMID:28887381
- NHO1: located in, HDA PMID:25293756; IEA
- NHX2: located in, HDA PMID:28887381
- NIA1: located in, TAS PMID:15012211
- NIT1: located in, HDA PMID:25293756; HDA PMID:28887381
- NIT2: located in, HDA PMID:25293756; HDA PMID:28887381
- NIT3: located in, HDA PMID:25293756; HDA PMID:28887381
- NIT4: located in, HDA PMID:25293756
- NMT1: is active in, IBA | located in, IDA PMID:17827350
- NodGS: located in, IDA PMID:21533644; HDA PMID:25293756; HDA PMID:28887381
- NOXY38: located in, IDA PMID:25165398; HDA PMID:28887381
- NPC5: located in, IDA PMID:18564386; IEA
- NPQ1: located in, HDA PMID:25293756
- NPSN13: located in, HDA PMID:28887381
- NPY2: is active in, IBA | located in, IDA PMID:21490067; IEA
- NPY3: is active in, IBA | located in, IDA PMID:21490067; IEA
- NPY4: is active in, IBA | located in, IDA PMID:21490067; IEA
- NPY5: is active in, IBA | located in, IDA PMID:21490067; IEA
- NQR: is active in, IBA | located in, HDA PMID:28887381
- NRP1: located in, HDA PMID:25293756
- NRP2: located in, HDA PMID:25293756
- NSF: located in, HDA PMID:28887381
- NSP1: located in, HDA PMID:25293756; HDA PMID:28887381
- NSP3: located in, HDA PMID:28887381
- NSP4 (nitrile specifier protein 4): located in, HDA PMID:25293756; HDA PMID:28887381
- NSP5: located in, HDA PMID:25293756
- NTF2A: located in, HDA PMID:25293756
- NTF2B: located in, HDA PMID:25293756
- NTRA: is active in, IBA | located in, IDA PMID:15642341; HDA PMID:25293756
- NTRB: is active in, IBA | located in, IDA PMID:15642341
- NTRC: located in, HDA PMID:28887381
- NUDT10: located in, ISM PMID:15878881
- NUDT11: is active in, IBA | located in, IDA PMID:22232253; ISM PMID:15878881
- NUDT2: located in, ISM PMID:15878881
- NUDT3: located in, HDA PMID:25293756
- NUDT4: located in, ISM PMID:15878881
- NUDT5 (nudix hydrolase homolog 5): located in, ISM PMID:15878881
- NUDT6: located in, ISM PMID:15878881
- NUDT7: located in, HDA PMID:28887381; ISM PMID:15878881
- NUDT8: located in, ISM PMID:15878881
- NUDT9: located in, ISM PMID:15878881
- NUDX1: is active in, IBA | located in, IDA PMID:17804481
- OASA1: located in, HDA PMID:25293756; HDA PMID:28887381; ISS PMID:10940562
- OASA2: located in, HDA PMID:25293756; HDA PMID:28887381
- OASB: located in, HDA PMID:28887381
- OASC: located in, HDA PMID:28887381
- OEP16-3: located in, HDA PMID:28887381
- OEP37: located in, HDA PMID:28887381
- OEP6: located in, HDA PMID:28887381
- OMT1: located in, HDA PMID:25293756; TAS PMID:9484457
- OMTF3: located in, TAS PMID:9484457
- OPR1: located in, HDA PMID:25293756
- OPT3: located in, HDA PMID:28887381
- ORP3C: is active in, IBA | located in, HDA PMID:25293756
- OST1: located in, IDA PMID:41417897
- OVA9: is active in, IBA | located in, IEA; ISS PMID:16297076
- OXP1: is active in, IBA | located in, HDA PMID:25293756
- P5CR: located in, HDA PMID:25293756
- PAA1: located in, HDA PMID:25293756
- PAA2: located in, HDA PMID:25293756
- PAB1: located in, HDA PMID:25293756 | is active in, IBA
- PAB4: is active in, IBA | located in, HDA PMID:25293756
- PAB5: is active in, IBA | located in, HDA PMID:25293756
- PAB8: is active in, IBA | located in, HDA PMID:25293756
- PAC1: is active in, IBA | located in, HDA PMID:28887381
- PAD1 (20S proteasome alpha subunit PAD1): located in, HDA PMID:25293756; HDA PMID:28887381
- PAD4: located in, IDA PMID:16040633
- PAE1: located in, HDA PMID:25293756
- PAE2: located in, HDA PMID:25293756; HDA PMID:28887381
- PAF1: located in, HDA PMID:25293756
- PAF2: located in, HDA PMID:25293756
- PAG1: located in, HDA PMID:25293756
- PANC: is active in, IBA | located in, IDA PMID:14675432; IEA
- PAS2: located in, IDA PMID:16698944
- PBA1: is active in, IBA | located in, HDA PMID:25293756
- PBB1: is active in, IBA | located in, HDA PMID:28887381
- PBD1: is active in, IBA | located in, HDA PMID:28887381
- PBD2: is active in, IBA | located in, HDA PMID:28887381
- PBE1: is active in, IBA | located in, HDA PMID:25293756
- PBF1: is active in, IBA | located in, HDA PMID:25293756; HDA PMID:28887381
- PBG1: is active in, IBA | located in, HDA PMID:25293756
- PBL1: located in, HDA PMID:28887381
- PBP1: located in, IDA PMID:15919674; HDA PMID:25293756; HDA PMID:28887381
- PCAP1: located in, HDA PMID:25293756; HDA PMID:28887381
- PCNA1: located in, HDA PMID:25293756
- PD1: located in, IMP PMID:16415218
- PDC2: is active in, IBA | located in, HDA PMID:25293756
- PDE320: located in, HDA PMID:28887381
- PDE329: located in, HDA PMID:28887381
- PDIL1-3: located in, HDA PMID:28887381; IDA PMID:30576513
- PDIL1-6: located in, HDA PMID:28887381
- PDIL2-2: located in, IDA PMID:30576513
- PDK: located in, HDA PMID:28887381
- PDS1: located in, IDA PMID:10198110
- PDS3: located in, HDA PMID:28887381
- PDX1.1: is active in, IBA | located in, IDA PMID:16157873; HDA PMID:25293756; IEA
- PDX1.2: is active in, IBA | located in, IDA PMID:16157873; HDA PMID:28887381; IEA
- PDX2: located in, IDA PMID:16157873
- PETC (photosynthetic electron transfer C): located in, HDA PMID:28887381
- PEX10: located in, IDA PMID:16169966
- PEX11B: located in, HDA PMID:28887381
- PEX11D: located in, HDA PMID:28887381
- PEX11E: located in, HDA PMID:28887381
- PEX14: located in, IDA PMID:11060021
- PEX19-1: located in, IDA PMID:16923726; IDA PMID:26824478
- PEX19-2: located in, IDA PMID:16923726; IDA PMID:26824478
- PFD1: located in, HDA PMID:25293756
- PFK1: located in, IDA PMID:17485088
- PFK2: located in, IDA PMID:17485088
- PFK3: located in, IDA PMID:17485088
- PFK6: located in, IDA PMID:17485088
- PFK7 (phosphofructokinase 7): located in, IDA PMID:17485088
- PFL: is active in, IBA | located in, HDA PMID:28887381
- PFN2: located in, HDA PMID:25293756
- PGI1: is active in, IBA | located in, HDA PMID:28887381
- PGK: is active in, IBA | located in, NAS PMID:10520454; HDA PMID:25293756; IDA PMID:28951489; IEA
- PGK1: is active in, IBA | located in, HDA PMID:28887381
- PGL1: is active in, IBA | located in, IDA PMID:24008768; HDA PMID:25293756; IEA
- PGL2: is active in, IBA | located in, IDA PMID:24008768; IEA
- PGL34: located in, HDA PMID:28887381
- PGL4: is active in, IBA | located in, IDA PMID:24008768; IDA PMID:29877633; IEA
- PGL5: is active in, IBA | located in, IDA PMID:24008768; IEA
- PGM: is active in, IBA | located in, HDA PMID:25293756
- PGM2: is active in, IBA | located in, IDA PMID:20959421; HDA PMID:25293756
- PGM3 (Phosphoglucomutase/phosphomannomutase family protein): is active in, IBA | located in, IDA PMID:20959421; HDA PMID:25293756
- PGR5-LIKE A: located in, HDA PMID:28887381
- PGRL1B (PGR5-like B): located in, HDA PMID:28887381
- PHB4: located in, HDA PMID:28887381; IDA PMID:36438081
- PHOS34: located in, HDA PMID:28887381
- PHS1: is active in, IBA | located in, HDA PMID:28887381
- PHS2: is active in, IBA | located in, TAS PMID:15173560; HDA PMID:25293756; HDA PMID:28887381
- PHT2;1: located in, HDA PMID:28887381
- PHYB (phytochrome B): located in, IDA PMID:23321421; IDA PMID:36401805
- PI4K GAMMA 1: located in, HDA PMID:25293756
- PIFI: located in, HDA PMID:28887381
- PIN1AT (peptidylprolyl cis/trans isomerase, NIMA-interacting 1): is active in, IBA | located in, HDA PMID:25293756
- PIP: located in, IDA PMID:34460901
- PIP1;4: located in, HDA PMID:28887381
- PIP1;5: located in, HDA PMID:28887381
- PIP1B (plasma membrane intrinsic protein 1B): located in, HDA PMID:28887381
- PIP5K4: located in, IDA PMID:19060112; IEA
- PIP5K5: located in, IDA PMID:19060112; IEA
- PIP5K9: located in, IDA PMID:17220200
- PIRL9: located in, HDA PMID:28887381
- PLDALPHA1: located in, HDA PMID:25293756; HDA PMID:28887381
- PLDALPHA2: located in, HDA PMID:25293756
- PLDGAMMA1: located in, HDA PMID:28887381
- PMD1: located in, HDA PMID:28887381
- PME3: located in, HDA PMID:28887381
- PME31: located in, IDA PMID:40212536
- PMH1: located in, HDA PMID:28887381
- PMH2: located in, HDA PMID:28887381
- PMI1: located in, IDA PMID:26324877
- PMI2: is active in, IBA | located in, IDA PMID:20974974
- PMM: is active in, IBA | located in, HDA PMID:25293756; HDA PMID:28887381
- PMSR3: located in, TAS PMID:10806242; TAS PMID:17031545; HDA PMID:25293756; IEA
- PMSR4: located in, HDA PMID:28887381
- PNG1: is active in, IBA | located in, IDA PMID:17666024
- PnsB3: located in, HDA PMID:28887381
- PnsL3 (PsbQ-like 1): located in, HDA PMID:28887381
- POP2 (Pyridoxal phosphate (PLP)-dependent transferases superfamily protein): located in, HDA PMID:28887381
- PORB: located in, HDA PMID:28887381
- PP2A-1: located in, IDA PMID:22404109
- PP2A-2: located in, IDA PMID:22404109
- PP2A-3: is active in, IBA | located in, IDA PMID:22404109
- PP2AA2: is active in, IBA | located in, HDA PMID:28887381; IEA
- PP2AA3: located in, IDA PMID:22404109
- PP2CA: located in, IDA PMID:22198272
- PP5.2: is active in, IBA | located in, HDA PMID:28887381
- PPa1 (pyrophosphorylase 1): is active in, IBA | located in, HDA PMID:25293756; IDA PMID:29691313; IEA
- PPa2: is active in, IBA | located in, HDA PMID:25293756; IDA PMID:29691313; IEA
- PPa3: is active in, IBA | located in, HDA PMID:25293756; IDA PMID:29691313; IEA
- PPa4: is active in, IBA | located in, IDA PMID:29691313; IEA
- PPa5: is active in, IBA | located in, IDA PMID:29691313
- PPC1: is active in, IBA | located in, HDA PMID:25293756
- PPC2: is active in, IBA | located in, HDA PMID:25293756; HDA PMID:28887381
- PPC3: is active in, IBA | located in, HDA PMID:25293756
- PPD6: located in, HDA PMID:28887381
- PPDK: located in, IDA PMID:16915520; HDA PMID:25293756
- PPI1: located in, HDA PMID:28887381
- PPL1: located in, HDA PMID:28887381
- PPOX: located in, HDA PMID:28887381; IDA PMID:24599492
- PPX1: located in, IDA PMID:28678890
- PPX2: located in, IDA PMID:28678890
- PRA1.B1: located in, HDA PMID:28887381
- PREP1: located in, HDA PMID:28887381
- PRF1: located in, HDA PMID:25293756
- PRL1: located in, HDA PMID:28887381
- PRMT4B: located in, HDA PMID:25293756
- PRPS20: located in, HDA PMID:28887381
- PRXCA: located in, HDA PMID:28887381
- PRXCB: located in, HDA PMID:28887381
- PRXIIF: located in, HDA PMID:25293756; HDA PMID:28887381
- PRXQ: located in, HDA PMID:28887381
- PSAD-1: located in, HDA PMID:28887381
- PSAH-1 (photosystem I subunit H-1): located in, HDA PMID:28887381
- PSAL: located in, HDA PMID:28887381
- PSBO2: located in, HDA PMID:28887381
- PSBQ-2: located in, HDA PMID:28887381
- PSBQA: located in, HDA PMID:28887381
- PSBTN (photosystem II subunit T): located in, HDA PMID:28887381
- PSD3: located in, HDA PMID:28887381
- PSI-P: located in, HDA PMID:28887381
- PSRP2 (RNA-binding (RRM/RBD/RNP motifs) family protein): located in, HDA PMID:28887381
- PSRP5: located in, HDA PMID:28887381
- PTAC16: located in, HDA PMID:28887381
- PTAC5: located in, HDA PMID:28887381
- PTI1-4: located in, HDA PMID:28887381; IEA
- PUB13: located in, IDA PMID:18552232; IEA
- PUB22: is active in, IBA | located in, IDA PMID:18664614; IEA
- PUB23: is active in, IBA | located in, IDA PMID:18664614; IEA
- PUM5: located in, HDA PMID:25293756
- PUMP1: located in, HDA PMID:28887381
- PUX3: is active in, IBA | located in, HDA PMID:28887381
- PUX4: is active in, IBA | located in, HDA PMID:28887381
- PUX5: is active in, IBA | located in, HDA PMID:25293756; HDA PMID:28887381
- PVA12: located in, HDA PMID:28887381
- PYK10 (Glycosyl hydrolase superfamily protein): located in, HDA PMID:28887381
- PYR1: located in, IDA PMID:29928509; IEA
- PYR4: located in, HDA PMID:25293756
- PYR6: located in, IDA PMID:38865437
- QKY: located in, IDA PMID:29259105
- QQS: located in, IDA PMID:19154206; IPI with NF-YC4 PMID:26554020; IDA PMID:29878511
- RAB18: located in, HDA PMID:25005920
- RAB1C: located in, HDA PMID:28887381
- RAB28: located in, HDA PMID:25005920
- RAB6A: located in, IDA PMID:19454595; HDA PMID:28887381; IEA
- RAB7B (RAB GTPase homolog G3F): located in, HDA PMID:28887381
- RABA1e: located in, HDA PMID:28887381
- RABA2c: located in, HDA PMID:28887381
- RABA4D (RAB GTPase homolog A4D): located in, HDA PMID:28887381
- RABA5b: located in, HDA PMID:28887381
- RABE1c: located in, HDA PMID:28887381
- RABE1e: located in, HDA PMID:28887381
- RABG3A: located in, HDA PMID:28887381
- RABG3c: located in, HDA PMID:28887381
- RABH1c: located in, IDA PMID:19454595; IEA
- RACK1B_AT (receptor for activated C kinase 1B): is active in, IBA | located in, IDA PMID:21098678
- RACK1C_AT: is active in, IBA | located in, HDA PMID:28887381
- RAD23C: is active in, IBA | located in, HDA PMID:25293756; HDA PMID:28887381
- RAD23D: is active in, IBA | located in, HDA PMID:25293756
- RAN-1: located in, HDA PMID:25293756; IDA PMID:33191557
- RANBP1: located in, HDA PMID:25293756
- RANGAP1: located in, HDA PMID:28887381
- RBK1: located in, IDA PMID:18088316
- RBL15: located in, HDA PMID:28887381
- RBP-DR1: located in, HDA PMID:28887381
- RBP31: located in, HDA PMID:28887381
- RBP47B: is active in, IBA | located in, IDA PMID:29618637
- RCAR3: located in, IDA PMID:29928509; IEA
- RD2: located in, HDA PMID:25293756
- RDH2: located in, IDA PMID:10734224; HDA PMID:25293756
- RGP1: is active in, IBA | located in, IDA PMID:17071651; IDA PMID:21478444; HDA PMID:25293756; HDA PMID:28887381; 1 more
- RGP2: is active in, IBA | located in, IDA PMID:17071651; IDA PMID:21478444; HDA PMID:25293756
- RGP3: is active in, IBA | located in, IDA PMID:21478444; HDA PMID:28887381; IEA
- RGP4: is active in, IBA | located in, IDA PMID:21478444; HDA PMID:25293756; IEA
- RGP5 (Alpha-1,4-glucan-protein synthase family protein): is active in, IBA | located in, IDA PMID:21478444; HDA PMID:25293756; IEA
- RH8: located in, HDA PMID:28887381
- RHD3: located in, HDA PMID:28887381
- RHD4: located in, HDA PMID:28887381
- RHM3: located in, HDA PMID:28887381
- RIF10: is active in, IBA | located in, HDA PMID:28887381
- RIN4: located in, HDA PMID:28887381
- RIP1: located in, HDA PMID:28887381
- RK2: located in, IDA PMID:18552232
- RL4: located in, HDA PMID:25293756
- RLF: located in, IDA PMID:20230485; IEA
- RLK902: located in, HDA PMID:28887381
- RLM3: located in, HDA PMID:28887381
- RLP51: located in, HDA PMID:28887381
- ROC1: located in, HDA PMID:25293756; ISS PMID:9426607
- ROC2 (rotamase cyclophilin 2): located in, HDA PMID:25293756; HDA PMID:28887381; ISS PMID:9426607
- ROC3: located in, HDA PMID:25293756; ISS PMID:9426607
- ROC4: located in, HDA PMID:25293756; HDA PMID:28887381
- ROC5: located in, HDA PMID:25293756; ISS PMID:9426607
- ROF1: located in, HDA PMID:25293756; HDA PMID:28887381
- ROP10: located in, HDA PMID:28887381
- ROPGEF7: located in, IDA PMID:21828289
- RP2: located in, IDA PMID:17996018
- RPL: located in, IDA PMID:15019989
- RPL12-A: located in, HDA PMID:28887381
- RPL12-C: located in, HDA PMID:28887381
- RPL15: located in, HDA PMID:28887381
- RPL16A: located in, HDA PMID:28887381
- RPL16B: located in, HDA PMID:28887381
- RPL18: located in, HDA PMID:28887381
- RPL23AB: located in, HDA PMID:28887381
- RPL9: located in, HDA PMID:28887381
- RPN1A: located in, HDA PMID:25293756
- RPS13A: located in, HDA PMID:28887381
- RPS15AD: located in, HDA PMID:28887381
- RPS18C: is active in, IBA | located in, HDA PMID:28887381
- RPS5A (ribosomal protein 5A): located in, HDA PMID:28887381
- RPT2b: located in, HDA PMID:25293756
- RPT5A: located in, HDA PMID:25293756; HDA PMID:28887381
- RPT5B (26S proteasome AAA-ATPase subunit RPT5B): located in, HDA PMID:25293756
- RR1: located in, HDA PMID:28887381
- RR2: located in, HDA PMID:28887381
- RRF: located in, HDA PMID:28887381
- RSR4 (Aldolase-type TIM barrel family protein): is active in, IBA | located in, IDA PMID:16157873; HDA PMID:25293756; IEA
- RUB1: located in, HDA PMID:25293756
- SAHH2: is active in, IBA | located in, HDA PMID:25293756
- SAM-2: is active in, IBA | located in, IDA PMID:21193573; HDA PMID:25293756; HDA PMID:28887381
- SAM1: is active in, IBA | located in, HDA PMID:25293756
- SAP130a (Cleavage and polyadenylation specificity factor (CPSF) A subunit protein): located in, HDA PMID:28887381
- SAP130b: located in, HDA PMID:28887381
- SAP18: located in, HDA PMID:28887381
- SAPX: located in, HDA PMID:28887381
- SAR1B: located in, IDA PMID:9159953
- SAY1: located in, HDA PMID:28887381
- SBP1: located in, HDA PMID:25293756; HDA PMID:28887381
- SBP2: located in, HDA PMID:25293756; HDA PMID:28887381
- SBPASE: located in, HDA PMID:28887381
- SCE1: located in, HDA PMID:25293756
- SCL14 (SCARECROW-like 14): located in, IDA PMID:18984675
- SCL30: located in, HDA PMID:28887381
- SCL30A: located in, HDA PMID:25293756
- SD3: located in, HDA PMID:28887381
- SDE5: located in, HDA PMID:25293756
- SDH2-1: located in, HDA PMID:28887381
- SDH7 (succinate dehydrogenase subunit): located in, HDA PMID:28887381
- SDP6: located in, HDA PMID:28887381
- SDR1: located in, IDA PMID:21169366; HDA PMID:25293756; HDA PMID:28887381
- SDR2: located in, IDA PMID:21169366
- SEC10: located in, IDA PMID:24307681
- SEC10b: located in, IDA PMID:24307681; IEA
- SEC15A: located in, IDA PMID:19895414; IEA
- SEC15B: located in, IDA PMID:19895414; IDA PMID:24307681; HDA PMID:28887381
- SEC3A: located in, IDA PMID:24307681
- SEC5A: located in, IDA PMID:19895414; IDA PMID:24307681; IEA
- SEC6: located in, IDA PMID:19895414; IDA PMID:24307681; IEA
- SEC8: located in, IDA PMID:19895414; IDA PMID:24307681; HDA PMID:28887381; IEA
- SEH: located in, HDA PMID:25293756
- SEOa: located in, IDA PMID:28859375
- SEOR1: located in, IDA PMID:28859375
- SERAT1;1: is active in, IBA | located in, IDA PMID:9830017
- SERAT2;1: is active in, IBA | located in, TAS PMID:7851429
- SERAT3;2: is active in, IBA | located in, IDA PMID:15579666; IEA
- SFGH: is active in, IBA | located in, HDA PMID:25293756; HDA PMID:28887381
- SFR2: located in, HDA PMID:28887381
- SGT: located in, HDA PMID:28887381
- SGT1A: located in, HDA PMID:28887381
- SGT1B: located in, HDA PMID:28887381
- SHB1 (EXS (ERD1/XPR1/SYG1) family protein): located in, IDA PMID:16500988
- SHD: located in, HDA PMID:28887381
- SHM1: located in, IDA PMID:23232097; HDA PMID:25293756
- SHM4: located in, HDA PMID:25293756; HDA PMID:28887381; ISS PMID:10806255
- SHV3: located in, HDA PMID:25293756; HDA PMID:28887381
- SIC: is active in, IBA | located in, IDA PMID:26888284; IEA
- SIRANBP: located in, HDA PMID:25293756
- SKL1: located in, HDA PMID:28887381
- SKP1: located in, HDA PMID:25293756
- SKS1 (SKU5 similar 1): located in, HDA PMID:28887381
- SKU5 (Cupredoxin superfamily protein): located in, HDA PMID:28887381
- SLP2: is active in, IBA | located in, IDA PMID:21976480; IEA
- SMC5: located in, HDA PMID:25293756
- SNC1: located in, IDA PMID:22454454
- SNRK2.10: located in, IDA PMID:22738204
- SNRK2.2: located in, HDA PMID:28887381
- SNRK2.4: located in, IDA PMID:22738204
- SNX2a: located in, IDA PMID:21156856; IEA
- SNX2b: located in, IDA PMID:21156856; IEA
- SOX: located in, HDA PMID:25293756; HDA PMID:28887381
- SP1L2: located in, HDA PMID:25293756
- SP1L3: located in, HDA PMID:28887381
- SPDS1: is active in, IBA | located in, HDA PMID:25293756
- SPDS2: is active in, IBA | located in, HDA PMID:25293756
- SPR1: located in, HDA PMID:25293756
- SPX4: located in, IDA PMID:31262954
- SR30: located in, IDA PMID:29496883
- SRP3: located in, IDA PMID:19426562
- SRS: located in, HDA PMID:25293756
- SSL4: located in, HDA PMID:28887381
- STR16 (sulfurtransferase protein 16): located in, HDA PMID:25293756
- STV1: located in, HDA PMID:28887381
- STY17: located in, IDA PMID:21799034; IEA
- STY46 (ACT-like protein tyrosine kinase family protein): located in, IDA PMID:21799034; IEA
- STY8: located in, IDA PMID:21799034; IEA
- SUMO1: located in, HDA PMID:25293756; HDA PMID:28887381
- SUMO2: located in, HDA PMID:25293756
- SUR1: is active in, IBA | located in, HDA PMID:25293756
- SUS1: located in, HDA PMID:25293756
- SUS2: located in, IDA PMID:18701523
- SYD: located in, HDA PMID:25293756
- SYNC1: located in, HDA PMID:25293756; IEA
- SYP121: located in, HDA PMID:28887381
- SYP122: located in, HDA PMID:28887381
- SYP23: located in, IDA PMID:32560905
- SYP71: located in, HDA PMID:28887381
- TAP46: is active in, IBA | located in, HDA PMID:25293756
- TAT7: located in, IDA PMID:27726859
- TCH3: located in, HDA PMID:28887381
- TCP-1: located in, HDA PMID:28887381
- TCTP (translationally controlled tumor protein): is active in, IBA | located in, HDA PMID:25293756; HDA PMID:28887381; IEA
- TED3: located in, IDA PMID:16169966
- TET3 (tetraspanin3): located in, HDA PMID:28887381
- TFIIIA (transcription factor IIIA): located in, HDA PMID:25293756
- TH7: is active in, IBA | located in, IDA PMID:32111666
- TH9: is active in, IBA | located in, HDA PMID:28887381
- THA2: is active in, IBA | located in, HDA PMID:25293756; HDA PMID:28887381
- THFS: located in, HDA PMID:25293756; IEA
- Tic20-II: located in, HDA PMID:28887381
- Tic22-III: located in, HDA PMID:28887381
- Tic32-IVa: located in, HDA PMID:28887381
- Tic62: located in, HDA PMID:28887381
- TIL: located in, HDA PMID:25293756
- TIM13: located in, HDA PMID:25293756
- TIM8 (translocase inner membrane subunit 8): located in, HDA PMID:25293756
- TIM9: located in, HDA PMID:25293756; HDA PMID:28887381
- TIP2: located in, HDA PMID:28887381
- TKPR2: located in, IDA PMID:21193572
- TL29: located in, HDA PMID:28887381
- TLP10: located in, IDA PMID:22751378
- TLP2: located in, IDA PMID:22751378
- TLP3: located in, IDA PMID:22751378
- TLP7: located in, IDA PMID:22751378
- TLP8: located in, IDA PMID:22751378
- TO1: is active in, IBA | located in, HDA PMID:25293756
- TOC159: located in, HDA PMID:25293756; HDA PMID:28887381
- TOC64-III (translocon at the outer membrane of chloroplasts 64-III): located in, HDA PMID:28887381
- TOC75-III: located in, HDA PMID:28887381
- TOM20-3: located in, HDA PMID:28887381
- TOM40: located in, HDA PMID:28887381
- TON1A: located in, HDA PMID:28887381
- TOPP8: located in, IDA PMID:29991535
- TOPP9: located in, IDA PMID:29991535
- TPC1: located in, HDA PMID:28887381
- TPI: located in, HDA PMID:25293756; HDA PMID:28887381
- TPK1: is active in, IBA | located in, IDA PMID:17611796; IEA
- TPK2: is active in, IBA | located in, IDA PMID:17611796; IEA
- TPLATE: located in, HDA PMID:28887381
- TPP2: is active in, IBA | located in, HDA PMID:28887381
- TPPH: located in, IDA PMID:24800789
- TPR15 (Heat shock protein DnaJ with tetratricopeptide repeat-containing protein): located in, HDA PMID:25293756
- TPS03: located in, IDA PMID:20463089
- TPX1: located in, HDA PMID:25293756
- TROL: located in, HDA PMID:28887381
- TRX-M4: located in, HDA PMID:28887381
- TRX1: is active in, IBA | located in, TAS PMID:7777559
- TRX2: is active in, IBA | located in, IDA PMID:20133584; TAS PMID:7777559
- TRX3: is active in, IBA | located in, IDA PMID:19339505; HDA PMID:25293756; TAS PMID:7777559
- TRX5: is active in, IBA | located in, HDA PMID:25293756; TAS PMID:7777559
- TRXF1: is active in, IBA | located in, HDA PMID:28887381
- TSBtype2: located in, HDA PMID:25293756
- TSM1: located in, TAS PMID:9484457
- TT5: located in, HDA PMID:28887381
- TTL: located in, IDA PMID:20511299; IEA
- TTL3: is active in, IBA | located in, IDA PMID:31189737
- TTL4: is active in, IBA | located in, HDA PMID:28887381
- TUA3: located in, HDA PMID:25293756
- TUA4: located in, HDA PMID:25293756
- TUA6: located in, HDA PMID:25293756; HDA PMID:28887381
- TUB4: located in, HDA PMID:25293756
- TUB5: located in, HDA PMID:25293756
- TUB7: located in, HDA PMID:25293756
- TUB8: located in, HDA PMID:25293756
- TUB9: located in, HDA PMID:25293756; HDA PMID:28887381
- Tudor1: is active in, IBA | located in, IDA PMID:20484005; IEA
- Tudor2: is active in, IBA | located in, IDA PMID:20484005; IEA
- TUF: located in, HDA PMID:28887381
- UAP56a: located in, HDA PMID:25293756
- UBA1: located in, HDA PMID:25293756
- UBC1 (ubiquitin carrier protein 1): located in, HDA PMID:25293756
- UBC13: located in, HDA PMID:25293756
- UBC28: located in, HDA PMID:25293756
- UBL5: is active in, IBA | located in, IDA PMID:31730612
- UBP10: located in, IDA PMID:36371501
- UBP12: is active in, IBA | located in, HDA PMID:25293756
- UBP13: is active in, IBA | located in, HDA PMID:25293756
- UBP14: located in, HDA PMID:25293756
- UBP20: is active in, IBA | located in, IDA PMID:36371501
- UBP9: located in, IDA PMID:36371501
- UBQ1: located in, HDA PMID:28887381
- UBQ10: located in, HDA PMID:28887381
- UBQ11: located in, HDA PMID:28887381
- UBQ14: located in, HDA PMID:28887381
- UBQ5: located in, HDA PMID:28887381
- UBQ6: located in, HDA PMID:28887381
- UBQ8: located in, HDA PMID:25293756
- UEV1D-4: located in, HDA PMID:25293756; HDA PMID:28887381
- UGE1: is active in, IBA | located in, IDA PMID:16644739; HDA PMID:25293756; TAS PMID:8615692
- UGE2: is active in, IBA | located in, IDA PMID:16644739
- UGLYAH: located in, HDA PMID:28887381
- UGP1 (UDP-GLUCOSE PYROPHOSPHORYLASE 1): located in, HDA PMID:25293756; HDA PMID:28887381
- UGP2: located in, HDA PMID:25293756
- UGT71C5 (UDP-glucosyl transferase 71C5): located in, HDA PMID:25293756; IDA PMID:25713337
- UGT74B1: located in, HDA PMID:25293756
- UGT74D1: located in, HDA PMID:25293756
- UGT74F2: located in, HDA PMID:25293756; IDA PMID:26116607
- UGT85A7: located in, HDA PMID:25293756
- UGT87A2: located in, HDA PMID:25293756
- UGT88A1: located in, HDA PMID:25293756; HDA PMID:28887381
- ULT1: is active in, IBA | located in, IDA PMID:15673576
- ULT2: is active in, IBA | located in, IDA PMID:15673576
- UNE15: located in, HDA PMID:25005920
- UNE4: located in, IDA PMID:25093810
- UNE5: located in, HDA PMID:28887381
- UPL1 (LOW protein: E3 ubiquitin ligase-like protein): located in, HDA PMID:25293756
- UPL2: located in, HDA PMID:25293756
- UPP: located in, HDA PMID:25293756
- URE: located in, HDA PMID:25293756
- URH1: is active in, IBA | located in, IDA PMID:19293370; IEA
- URH2 (uridine-ribohydrolase 2): is active in, IBA | located in, IDA PMID:21235647; IEA
- USP: is active in, IBA | located in, IDA PMID:18768324
- UVR8: located in, IDA PMID:16330762; HDA PMID:25293756; IEA
- UXS1: located in, HDA PMID:28887381
- UXS3: located in, TAS PMID:12481102; IDA PMID:15655675
- UXS5 (UDP-XYL synthase 5): located in, HDA PMID:28887381
- VAB3: located in, HDA PMID:25293756

Identifier: GO:0005829
Parent terms: is a cellular anatomical structure; part of cytoplasm
Child terms with annotated genes: phosphopyruvate hydratase complex (3); chaperonin-containing T-complex (9); ribonucleoside-diphosphate reductase complex (2); cytosolic ribosome (328); cytosolic proteasome complex (1); ER membrane insertion complex (3); Las1 complex (1); molybdopterin adenylyltransferase complex (1); sulfurtransferase complex (5)
